Organism: Homo sapiens
Source: Enrichr library CCLE Proteomics 2020
Set type: proteins with high abundance in a cell line or tissue by mass spectrometry
Resource: https://portals.broadinstitute.org/ccle

Genes (310):
TXNRD3 SWI5 C4orf33 IL32 SLC44A4 UNC13A SMDT1 RPS6KA1 C15orf61 MINK1 GREB1L UGT1A9 TSPAN8 TRMT44 CYSTM1 UGT1A1 ANKS4B PHETA1 EBNA1BP2 SPTBN1 PTK6 OCA2 JAKMIP2 TRMT10A RELCH
PLGRKT OXNAD1 USP4 CMAS AKR1C4 NUS1 PRXL2B ANKH TBC1D31 DHODH RPS6KA2 CLDN2 HEPH UGT8 TNFRSF6B TEDC2 ESRRA STAT6 PUM3 RFX3 MRRF EPHX4 C6orf136 HELB GIPC2
ANKRD36 TSEN2 GMPPB IL33 HINT2 DDX43 UGT2A3 GALK2 PDILT LMBRD2 CASP10 ZNF747 PLA2G12B ACY1 MAPKAPK5 AFMID KARS1 ANXA13 GCNT3 NXF2 BCORL1 SIGLEC6 GOT1 TPMT GLYCTK
R3HDM4 SIRT7 ZWILCH PTRH1 FUT3 MAST4 CTC1 C5 LGALS3 RFX2 ATP8B1 TMEM45B GOLGA8Q MRPL1 SIGMAR1 RLIM UGT2B17 EMG1 TRIM31 FANCL SLC35H1 ZNF273 GTPBP2 C9orf72 SFR1
TRMT1 SLC9A3 KALRN PPARG ERN2 KCTD14 USP15 BCL2L15 TTLL4 PLP1 GSDMB UGT1A10 CES2 COA8 FASTKD1 TPRG1L ADH1C TAOK3 PELI1 ARMC10 TNKS2 CA1 FBXW9 ROS1 POLRMT
MUC2 SFXN4 ZNF791 ZNF92 TMEM267 SGK2 RASAL1 HIF1A CDH17 RRP7A HERC3 HOXC13 CNIH1 HNMT WRN SEPSECS ZNF724 UBE3D CPNE7 LARGE1 MLEC ENOX2 NBEAL2 SH3YL1 LRATD1
UBA7 PLS1 ANKMY2 DHPS DDX25 C2orf42 SPINK1 ELAVL2 TATDN2 GRAMD1B SLC12A2 KRTCAP3 ALDH8A1 IBTK ACY3 OLFM2 PCK1 FASTKD4 GGT6 NOL6 TTC27 RAB19 ZNF564 MYO1A ORM1
CD248 RPGRIP1L UTP20 NNT PSMB1 AGR3 CAPRIN2 FAM9C LGALS4 SMAGP STXBP2 EPS8 ORM2 TIGD2 KLHL8 EEF2KMT KNTC1 SERPINA5 IER3IP1 NSUN5 CLRN3 ACSS2 MAP3K6 GPA33 TMCO4
FAR1 ATP2C2 DDC DIMT1 CERS6 MYO7B RASSF3 FAT3 CEP120 ZNF710 CYP4X1 PUS1 LCN2 MACROD2 PGAP2 MYO6 ZKSCAN4 BBS1 ARAP2 DENND4C DPH1 HROB TET1 AGPS DDX54
AKR7A3 ABCB4 ZNF823 APOA2 RABGAP1 DOCK6 ADCK5 TTBK1 PLA2G4A PSMB8 MLH1 NSUN2 PLEKHN1 RILP PLA2G7 TAF4B ACADS IGSF10 ULK3 PFKFB2 GSTA2 CC2D2A DALRD3 ADH6 CCDC59
GUCD1 SLC2A2 AHR C8orf76 GASK1B CMSS1 ADAP2 FRK FUT4 CARMIL1 ATG13 DHX32 FASTKD3 PLCL2 HNF1A ASS1 F7 CDX2 ATPAF2 MVP ZNF282 FAR2 APEH FA2H IL1RN
OSBPL3 AGPAT5 DENND6A PLK4 POC1B-GALNT4 EIF5B APOA4 STXBP5L AHSG APTX KNDC1 SPATA13 SETD6 AACS MLX DPEP1 MYH4 EPB41L4B GUCY2C CADPS BUD23 MACC1 HSD3B7 USP3 ATP10A
CASK BRIX1 PYROXD1 RAB14 RMC1 MPZL2 TEDC1 TFCP2 DENND4A DDX55

Gene set: HT115 LARGE INTESTINE TenPx04
